# Eip75B (Ecdysone-induced protein 75B)

Organism: Drosophila melanogaster
Source: TFLink, small- and large-scale evidence

Targets (23):
PNPase, CG6330, Kif3C, Asator, Msp300, HmgZ, CG3961, l(2)k09848, Gprk2, pdgy, ACSL1, CG6511, bbx, Lpin, CG32017, Trmt6, CG7849, RpS3A, Mal-A5, Btk, CG32022, Ent2, Sox102F
